# ADENOMAS AND ADENOCARCINOMAS

Organism: Homo sapiens
Source: Enrichr library DisGeNET
Set type: genes associated with a disease
Resource: https://www.disgenet.org

Genes (27):
ABCB1, ACSL5, APC, ATG7, BCL2, BRAF, CD44, CD58, DRG1, ECE1, EDNRB, FAP, FSCN1, HLA-A, HTATIP2, KRAS, KRT7, LYZ, NTSR1, PCNA, PLK1, PTGS2, PVR, SLC26A3, TBC1D9,
TGFA, TP53
